# establishment of protein localization to mitochondrion (GO:0072655)

Organism: Drosophila melanogaster
Source: FlyEnrichr library GO Biological Process 2018
Set type: genes annotated to a Gene Ontology biological process

Genes (43):
blp, CG11779, CG12379, CG1409, CG1724, CG31229, CG32727, CG4520, CG5662, CG6878, CG7382, CG7394, CG8004, CG8206, CG8531, CG9393, Gdap1, Hsp60A, Hsp60B, Hsp60C, Hsp60D, Roe1, Spag1, Tim13, Tim17a1,
Tim17a2, Tim17b, Tim17b1, Tim17b2, Tim23, Tim8, Tim9a, Tim9b, Tom20, Tom40, Tom7, Tom70, tomboy20, tomboy40, Ttc1, ttm2, ttm3, ttm50
